# Osteoporotic Fractures

Organism: Homo sapiens
Source: Harmonizome dataset HuGE Navigator Gene-Phenotype Associations
Set type: phenotype
Association: gene-phenotype associations by automated GWAS curation
Measurement: genetic association by text-mining

Genes (47):
- COL1A2 (collagen type I alpha 2 chain)
- SMAD2 (SMAD family member 2)
- P2RX7 (purinergic receptor P2X 7)
- IL1A (interleukin 1 alpha)
- MTHFR (methylenetetrahydrofolate reductase)
- COL4A2 (collagen type IV alpha 2 chain)
- CER1 (cerberus 1, DAN family BMP antagonist)
- MECOM (MDS1 and EVI1 complex locus)
- MSTN (myostatin)
- SOST (sclerostin)
- IFNG (interferon gamma)
- PPARG (peroxisome proliferator activated receptor gamma)
- MEF2C (myocyte enhancer factor 2C)
- COL1A1 (collagen type I alpha 1 chain)
- APOE (apolipoprotein E)
- SEM1 (SEM1 26S proteasome subunit)
- LRP4 (LDL receptor related protein 4)
- WNT16 (Wnt family member 16)
- CFLAR (CASP8 and FADD like apoptosis regulator)
- WLS (Wnt ligand secretion mediator)
- CALCR (calcitonin receptor)
- MYOG (myogenin)
- CTNNB1 (catenin beta 1)
- TOB1 (transducer of ERBB2, 1)
- AKAP6 (A-kinase anchoring protein 6)
- ALOX12 (arachidonate 12-lipoxygenase, 12S type)
- HTR1E (5-hydroxytryptamine receptor 1E)
- SPTBN1 (spectrin beta, non-erythrocytic 1)
- NFKB1 (nuclear factor kappa B subunit 1)
- CNR2 (cannabinoid receptor 2)
- TRAF3 (TNF receptor associated factor 3)
- TNFRSF11B (TNF receptor superfamily member 11b)
- COMT (catechol-O-methyltransferase)
- TNFSF11 (TNF superfamily member 11)
- UGT2B17 (UDP glucuronosyltransferase family 2 member B17)
- SOX6 (SRY-box transcription factor 6)
- CCDC170 (coiled-coil domain containing 170)
- ALPL (alkaline phosphatase, biomineralization associated)
- ACVR2B (activin A receptor type 2B)
- TNFRSF10B (TNF receptor superfamily member 10b)
- POSTN (periostin)
- MYOD1 (myogenic differentiation 1)
- TNFSF10 (TNF superfamily member 10)
- VDR (vitamin D receptor)
- ESR1 (estrogen receptor 1)
- PON1 (paraoxonase 1)
- TNFRSF11A (TNF receptor superfamily member 11a)
